# URB2

Organism: Homo sapiens
Source: miEAA, miRTarBase mature

microRNAs (5):
- hsa-miR-15b-5p
- hsa-miR-26b-5p
- hsa-miR-423-3p
- hsa-miR-92a-3p
- hsa-miR-98-5p
